Organism: Homo sapiens
Source: Human Phenotype Ontology gene annotations

Genes with this phenotype in their diseases (24):
- ACTA2 (actin alpha 2, smooth muscle): Familial thoracic aortic aneurysm and aortic dissection (ORPHA:91387, occasional)
- DCDC2 (doublecortin domain containing 2): Senior-Boichis syndrome (ORPHA:84081, occasional)
- EFEMP2 (EGF-like fibulin extracellular matrix protein 2): Familial thoracic aortic aneurysm and aortic dissection (ORPHA:91387, occasional)
- ELN (elastin): Familial thoracic aortic aneurysm and aortic dissection (ORPHA:91387, occasional)
- FBN1 (fibrillin 1): Familial thoracic aortic aneurysm and aortic dissection (ORPHA:91387, occasional)
- FOXE3 (forkhead box E3): Familial thoracic aortic aneurysm and aortic dissection (ORPHA:91387, occasional)
- HEY2 (hes related family bHLH transcription factor with YRPW motif 2): Familial thoracic aortic aneurysm and aortic dissection (ORPHA:91387, occasional)
- IPO8 (importin 8): VISS syndrome (OMIM:619472, 1/7)
- LOX (lysyl oxidase): Familial thoracic aortic aneurysm and aortic dissection (ORPHA:91387, occasional)
- MAT2A (methionine adenosyltransferase 2A): Familial thoracic aortic aneurysm and aortic dissection (ORPHA:91387, occasional)
- MFAP5 (microfibril associated protein 5): Familial thoracic aortic aneurysm and aortic dissection (ORPHA:91387, occasional)
- MYH11 (myosin heavy chain 11): Familial aortic dissection (ORPHA:229, occasional); Familial thoracic aortic aneurysm and aortic dissection (ORPHA:91387, occasional)
- MYLK (myosin light chain kinase): Familial thoracic aortic aneurysm and aortic dissection (ORPHA:91387, occasional)
- PRKG1 (protein kinase cGMP-dependent 1): Familial thoracic aortic aneurysm and aortic dissection (ORPHA:91387, occasional)
- SMAD2 (SMAD family member 2): Loeys-Dietz syndrome 6 (OMIM:619656, 1/3); Familial thoracic aortic aneurysm and aortic dissection (ORPHA:91387, occasional)
- SMAD3 (SMAD family member 3): Familial thoracic aortic aneurysm and aortic dissection (ORPHA:91387, occasional)
- SMAD4 (SMAD family member 4): Familial thoracic aortic aneurysm and aortic dissection (ORPHA:91387, occasional)
- STAT1 (signal transducer and activator of transcription 1): STAT1-related autoimmune enteropathy and endocrinopathy-susceptibility to chronic infections syndrome (ORPHA:391487, frequent)
- TGFB2 (transforming growth factor beta 2): Familial thoracic aortic aneurysm and aortic dissection (ORPHA:91387, occasional)
- TGFB3 (transforming growth factor beta 3): Familial thoracic aortic aneurysm and aortic dissection (ORPHA:91387, occasional)
- TGFBR1 (transforming growth factor beta receptor 1): Familial thoracic aortic aneurysm and aortic dissection (ORPHA:91387, occasional)
- TGFBR2 (transforming growth factor beta receptor 2): Loeys-Dietz syndrome 2 (OMIM:610168, 2/40); Familial thoracic aortic aneurysm and aortic dissection (ORPHA:91387, occasional)
- THSD4 (thrombospondin type 1 domain containing 4): Familial thoracic aortic aneurysm and aortic dissection (ORPHA:91387, occasional)
- TMEM67 (transmembrane protein 67): Senior-Boichis syndrome (ORPHA:84081, occasional)

Phenotype: Carotid artery dilatation
A dilatation (balooning or bulging out of the vessel wall) of a carotid artery.
Identifier: HP:0012163
Parent terms: is a Abnormal carotid artery morphology
